# PMC7444390-Supplementary Data4.xlsx-Up Pathway Gene-map Name

Organism: Homo sapiens
Source: Enrichr library Rummagene signatures
Set type: gene sets mined from supplementary tables of open-access papers
Resource: https://rummagene.com/

Labelled up (50):
CFD, PPP1R1A, DNAJB1, ADRA1D, C4B_2, DDIT4, POLR2D, HPD, ADRA2C, C4B, BAMBI, AKR1C1, CREB5, CHRM4, PIKFYVE, AKR1C4, RYR3, AKR1C2, TNFRSF12A, ACTC1, DES, P2RY14, AMPH, CD209, CD34,
VCP, ENPP6, TSPAN7, AOC3, NTN1, HSPB1, ACOX1, DUSP5, FLNA, BAG2, ACTG2, AKR1C3, SORBS1, C4A, TOB1, S1PR3, CYP1A1, CACNB2, ABCG1, SCNN1B, ITGA9, ITGA7, SLC22A3, NPY1R, TGFB2

Study: PMC7444390
